Organism: Homo sapiens
Source: Harmonizome dataset GO Biological Process Annotations 2025
Set type: biological process
Association: gene-biological process associations from curated gene annotations
Measurement: association by literature curation

Genes (55):
BAG5, DENND5A, RTN4RL2, MINAR1, PTEN, HDAC2, MGARP, MCF2, MYLIP, PTPRU, SPOCK1, KIAA0319, DCC, PTPN9, EFNB2, PAQR3, PRAG1, EPHA4, TNR, APOE, BCL11A, WNT3A, ZNF365, KANK1, RTN4RL1,
TRPV4, MT3, STX1B, ADCY6, LPAR1, TSKU, NLGN1, CBFA2T2, EFNA1, RTN4R, PTPRS, FYCO1, ITM2C, CRMP1, SEMA3A, CIB1, MAG, ZNF296, THY1, EFNB3, ACP4, GFI1, NGEF, FKBP4, RAB29,
CORIN, STMN2, DPYSL3, GAK, GDI1

Gene set: negative regulation of neuron projection development
Any process that decreases the rate, frequency or extent of neuron projection development. Neuron projection development is the process whose specific outcome is the progression of a neuron projection over time, from its formation to the mature structure. A neuron projection is any process extending from a neural cell, such as axons or dendrites (collectively called neurites). (Gene Ontology, GO_0010977)
Link: http://amigo.geneontology.org/amigo/term/GO:0010977
